# PD230492

Organism: Homo sapiens
Source: Probes & Drugs

Targets (6):
- ALDH1A1 (aldehyde dehydrogenase 1 family member A1): biochemical pActivity 4.5
- CYP1A2 (cytochrome P450 family 1 subfamily A member 2): biochemical pActivity 6.0
- CYP2C19 (cytochrome P450 family 2 subfamily C member 19): biochemical pActivity 6.75
- CYP2C9 (cytochrome P450 family 2 subfamily C member 9): biochemical pActivity 4.65
- KDM4E (lysine demethylase 4E): biochemical pActivity 4.55
- RAB9A (RAB9A, member RAS oncogene family): biochemical pActivity 5.55
